Organism: Homo sapiens
Source: Harmonizome dataset GO Biological Process Annotations 2025
Set type: biological process
Association: gene-biological process associations from curated gene annotations
Measurement: association by literature curation

Genes (7):
- CHRNB2 (cholinergic receptor nicotinic beta 2 subunit)
- DRD2 (dopamine receptor D2)
- DRD3 (dopamine receptor D3)
- HTR1B (5-hydroxytryptamine receptor 1B)
- RYR1 (ryanodine receptor 1)
- RYR2 (ryanodine receptor 2)
- TRPV1 (transient receptor potential cation channel subfamily V member 1)

Set: response to alkaloid
Any process that results in a change in state or activity of a cell or an organism (in terms of movement, secretion, enzyme production, gene expression, etc.) as a result of an alkaloid stimulus. Alkaloids are a large group of nitrogenous substances found in naturally in plants, many of which have extracts that are pharmacologically active. (Gene Ontology, GO_0043279)
Link: http://amigo.geneontology.org/amigo/term/GO:0043279
